# bile duct disease

Organism: Xenopus tropicalis
Source: Alliance of Genome Resources disease annotations
Further genes annotated only to more specific terms: 351
Evidence codes: IEA electronic annotation

A biliary tract disease located in one or more bile ducts.

Associated genes (5):
- LOC100490385 (glutathione S-transferase P 1): marker via orthology, IEA based on Gstp1 (Rno)
- idh1 (isocitrate dehydrogenase 1 (NADP+)): implicated via orthology, IEA based on IDH1 (Hsa)
- cd40lg (CD40 ligand (TNF superfamily, member 5, hyper-IgM syndrome)): implicated via orthology, IEA based on Cd40lg (Rno)
- f3 (coagulation factor III (thromboplastin, tissue factor)): marker via orthology, IEA based on F3 (Hsa)
- LOC101730710 (glutathione S-transferase P 1): marker via orthology, IEA based on Gstp1 (Rno)

Identifier: DOID:4138
Synonyms: bile duct diseases; bile duct disorder; disorder of bile duct
Parent terms: is a biliary tract disease
Child terms with annotated genes: Caroli syndrome (1); cholestasis (236); biliary atresia (22); common bile duct disease (11); fascioliasis (2); choledochal cyst (2); Bile Duct Neoplasms (137); cholangitis (14)
